Compound: TOPOSTATIN
Species: Homo sapiens
Database: Probes & Drugs

Targets (6):
- TOP1 (DNA topoisomerase I): cellular pActivity 4.3
- TOP3A (DNA topoisomerase III alpha): biochemical pActivity 4.77
- HINDIIIR: biochemical pActivity 4.77
- TOP2A (DNA topoisomerase II alpha): biochemical pActivity 5.4
- PSTIR: biochemical pActivity 4.72
- SCAIR: biochemical pActivity 5.16
